Organism: Homo sapiens
Source: ChEA3 tissue library, heart
Content: genes co-expressed with the factor in samples of this tissue

Co-expressed genes (300):
HSPA13, ACTRT3, TBC1D23, CCDC89, CFAP184, HYAL3, TMEM179B, NUDT18, C8orf48, TGDS, BCL10, C9orf43, MED31, IFT57, EAPP, PIGV, COPB1, SSR4P1, CHIC2, PMS2P1, ZNF565, FAF2, FBXL9P, RP2, SRP54,
C2orf76, YY2, SGCE, WDR44, MBOAT7, CHUK, ARB2A, SPRTN, ZNF547, RDH11, ATG13, CFAP57, SLFN12, LIMS4, TRMT10A, AKAP10, TCP11L1, NHLRC4, B9D2, SWI5, TMEM267, TMEM237, RAB43P1, EXT1, CFAP157,
EDEM1, ZFYVE1, BTBD10, RP11-432B6.3, STIMATE, TTC9C, C14orf119, IFFO2, ANKRA2, NECAP1, FBXO33, CAPZA1, GTF2B, COPG1, BTD, DUSP11, SNX7, BTN2A3P, CYB561D2, SLU7, TWF1, FCRLB, CTC-487M23.8, NAP1L5, FAM24B,
KRT10-AS1, FAS, POLH, IFT43, PSMD5, DCTD, ZNF79, ARHGEF33, TXNDC9, BUD31, LAMP2, PIERCE2, PEX2, KLHL35, SLC25A43, PIH1D2, ZNF487, C22orf23, ADPRM, SLC23A3, APH1B, C2orf42, CFAP206, TBK1, DUSP14,
C10orf88, PTRH2, COMMD9, DEPDC7, MINDY4, ZNF668, CDC42SE1, VAMP7, TRIM34, SHLD3, POP4, NMRK1, DUSP10, PMS2P4, CARD6, HSD17B7P2, GNG12, DDB2, LPXN, ERCC5, CYB5D2, DNAAF8, APPBP2, RP11-717K11.2, SLC30A7,
CDNF, ZNF263, XPC, OSCP1, ZUP1, OSTF1, JRKL, LIPA, PML, CDADC1, KATNA1, ADK, ARID5B, ITGAE, NXT2, NSF, CNEP1R1, TMEM181, SLC26A4, OAT, ZNF317, DHFR2, SLC9D1, COQ10B, RBM43,
ACTL10, YIPF5, TTC8, FAM171B, IKBIP, RNF6, EDA2R, MINDY3, TYW1, VPS41, ZNF230, BIN3, TMEM14A, ARF4, SPSB1, CDC50A, SLC25A32, CREB3, BFAR, CCDC134, TRIM23, ALG1, WDR47, SLC35B3, ANKRD34A,
PPP1R18, UFSP1, METTL14, GOLGA5, UNC50, SH3RF1, ARFIP1, RAB4B-EGLN2, ZNF599, SLC39A6, KIF3B, GDF9, NMI, UBE2Z, RAB8B, TMEM253, TRAM2, MCFD2, TPBG, INTS13, TPST1, ZNF830, CLP1, NIPA2, EVA1A,
MYOF, ADAM9, C4orf33, CRK, RND3, IL10RB, GORAB, DDR2, TNFRSF10D, TM2D2, TIMM8A, RP11-686D22.7, POP1, NECAP2, NCSTN, TRIM32, RAB22A, CCDC191, BNIP3L, ALG2, CALU, COL8A1, SLC2A10, CSGALNACT2, SEL1L3,
GTF2H1, TXNRD1, SNX17, VPS26A, ATG3, DTD2, ZNF625-ZNF20, RETREG2, CCDC142, SMG8, BET1, TCTN3, UST, TOR1B, SCARB2, PRMT9, ZNF561, PHETA2, TAF13, SUSD1, TOR1A, SFR1, ERLEC1, RNF170, MAN2A1,
RRAS2, SLC66A1LP, ANKIB1, SGTB, GLTP, ASAP2, ZFAND1, SBDSP1, HYLS1, TTLL9, ASCC3, RAPH1, MEX3B, ANXA5, RP11-201K10.3, HTR7P1, CYB561D1, FKBP14, FZD6, ITGB1, PIGK, RP11-864I4.1, FASTKD3, ZNF77, PCNX2,
VAMP1, NEK8, C17orf67, MFSD1, HTR7, DCUN1D3, PTPRR, TWSG1, EID2B, AC098614.2, SLC38A2, TNFRSF10B, AZI2, SGK1, SUMF1, TPI1P2, RMND1, SEC61A1, SEC22C, TMEM60, EXT2, ST20-MTHFS, RAB11FIP5, ANXA2, BACE2

Transcription factor: TIGD6 (tigger transposable element derived 6)
